Organism: Homo sapiens
Source: Gene Ontology annotations
Aspect: cellular component
Evidence codes: IBA biological aspect of ancestor; IDA direct assay; IEA electronic annotation; ISS sequence or structural similarity; NAS non-traceable author statement; TAS traceable author statement

Genes annotated directly (21):
- CAV3 (caveolin 3): part of, IDA PMID:10988290
- DAG1 (dystroglycan 1): part of, IDA PMID:17993586; NAS PMID:19899002; IEA
- DMD (dystrophin): part of, IDA PMID:17993586; NAS PMID:19899002; TAS PMID:22105192; NAS PMID:7592992; 3 more
- DRP2 (dystrophin related protein 2): part of, IBA
- DTNA (dystrobrevin alpha): part of, NAS PMID:19899002
- DTNB (dystrobrevin beta): part of, NAS PMID:19899002
- KRT19 (keratin 19): part of, IEA
- PGM5 (phosphoglucomutase 5): part of, ISS; IEA
- SGCA (sarcoglycan alpha): part of, NAS PMID:19899002; TAS PMID:7937874; IEA
- SGCB (sarcoglycan beta): part of, IDA PMID:17993586; NAS PMID:19899002
- SGCD (sarcoglycan delta): part of, IDA PMID:17993586; NAS PMID:19899002
- SGCE (sarcoglycan epsilon): part of, IDA PMID:17993586; NAS PMID:19899002
- SGCG (sarcoglycan gamma): part of, NAS PMID:19899002
- SGCZ (sarcoglycan zeta): part of, NAS PMID:19899002
- SNTA1 (syntrophin alpha 1): part of, NAS PMID:19899002; IBA
- SNTB1 (syntrophin beta 1): part of, NAS PMID:19899002; TAS PMID:8119949; IBA
- SNTB2 (syntrophin beta 2): part of, TAS PMID:8576247; IBA
- SNTG1 (syntrophin gamma 1): part of, NAS PMID:19899002; IBA
- SNTG2 (syntrophin gamma 2): part of, IBA
- SSPN (sarcospan): part of, NAS PMID:19899002; TAS PMID:9395445; IEA
- UTRN (utrophin): part of, NAS PMID:19899002; IBA; IEA

GO term: dystrophin-associated glycoprotein complex
A multiprotein complex that forms a strong mechanical link between the cytoskeleton and extracellular matrix; typical of, but not confined to, muscle cells. The complex is composed of transmembrane, cytoplasmic, and extracellular proteins, including dystrophin, sarcoglycans, dystroglycan, dystrobrevins, syntrophins, sarcospan, caveolin-3, and NO synthase.
Identifier: GO:0016010
Synonyms: DGC; dystrophin glycoprotein complex
Parent terms: is a glycoprotein complex; is a plasma membrane protein complex
Child terms with annotated genes: dystroglycan complex (7); syntrophin complex (4)
